Transcription factor: ALX3 (ALX homeobox 3)
Species: Homo sapiens
Database: ChEA3 tissue library, fibroblast
Content: genes co-expressed with the factor in samples of this tissue

Co-expressed genes (300):
AC010095.6 RP11-713C19.1 RPS3AP3 DEFB109B TRAF2 PRSS2 REN TAS1R3 OXCT2 RP11-46A10.6 MEIS3P2 MEIS3P1 CTA-440B3.1 PDRG1 RPL12P47 HMGB1P18 MAP7D2 NFU1P1 RPL34P26 AC005262.4 ARMCX7P AC007881.4 RP11-560B16.5 RP11-256K7.1 RPL35AP31
HLA-DQB2 LHX9 MEF2B TMED10P1 RPS20P35 TMEM177 B3GNT8 CYCSP23 AC012501.3 CYP21A1P APOC4 MAMSTR GJC1 PSCA RPL17P44 NUP85 RP11-760D2.13 RP11-65N13.6 ROCK1 CHCHD6 VHL RPAP3 TECRP1 RPS20P24 AC006483.5
DNAJA1P2 RPL21P12 RP11-1166P10.1 DSC1 TEDC2 SULT1A3 UPF3B THUMPD3 RP11-443F16.1 RP11-667K14.8 ADAT1 RP5-878I13.1 SRXN1 RNF166 RGS14 RPUSD4 RP11-622A1.1 FOXD4L1 GS1-388B5.1 RP11-6K23.1 BEST2 ACBD5 ENKUR RPL34P1 RP11-872D17.8
CKLF MROH7-TTC4 ARMCX4 INAFM1 SDR16C6P FAAP24 RP11-104C4.6 AC073610.5 RP1-140J1.4 PRSS1 CTB-63M22.1 CHIAP2 GPR12 RPL5P27 RP1-52D1.1 RP11-265B8.5 RP1-253B10.1 PLA2R1 PSME1 GARIN2 ZNF487 ANKS3 TM4SF4 ZMAT3 ALG1L9P
BABAM2 GP5 FAM13B WASHC2EP NR3C2 ARV1 XPNPEP3 HMGN1P8 SNHG33 RP11-16L9.1 RSL24D1P8 RP11-19G24.2 CELA3B RP11-737O24.3 NAT14 AKNA ZFP41 KARS1P1 ANKS6 MRPL35P3 GABRA6 TMEM39B ASB14 USP13 RP11-118F2.2
BANP AC079834.1 AGXT TTC4 RP11-321C24.4 ANKFY1 RP11-563H6.1 SPACA6 BLACE PADI4 CCR6 MRPL11 RPL12P1 BMS1P3 C1orf174 RP11-386I23.1 RPSAP49 RP11-347H15.5 RP11-142L4.2 AL356289.1 CGGBP1 PDC CHKB RPUSD1 ZNF12
TBC1D27P CTD-2550O8.7 LRRFIP1 G6PC2 ANKRD18A PCDHB19P RPSAP74 ATP5F1AP3 BRD7 GFI1B GOLGA6L7 SDR39U1 FANCC EBNA1BP2 MOB2 HS3ST3A1 BCS1L RPL7P19 ZNF552 AL132640.1 TECPR2 LGALS17A LRRC75A PCDHGA1 AC141586.5
UTP14A PHETA1 CMTM4 RP5-1174J21.1 USP42 XXBAC-BCX105G6.12 GAPDHP67 AC016739.2 KIF16B RP11-168J18.6 RP11-330L19.2 PCDHA9 CCL15 LRRC37A16P YWHAZP3 CD22 NEDD8 FGD5P1 RP11-1099M24.8 ALG11 RPS4Y1 PLPP4 CA1 CTD-3214H19.12 PLXNC1
ZBTB47 RP11-10G12.2 FANCD2OS TMEM185A FNBP1P1 BTD BID RPL12P33 RP11-59H7.1 FGF22 TGM5 APOF AL353662.1 RPS18P9 POTEE SLC7A13 CCDC57 ERVK3-1 RP3-352A20.1 SUDS3P1 AC009977.1 RP11-102M11.1 MB21D2 RPL7P60 NPM1P35
CLEC4M FHOD1 OXCT2P1 ZNF576 RP11-334A14.2 KCNH5 TUBBP6 HSP90AA1 RSU1P2 RP11-624J6.2 RP11-544A12.5 SLC36A3 SHC1P2 AC131263.1 USP32 AOAH TP53 PPP1R12A TACC3 SNRPBP1 RBM44 ZNF510 AL365202.1 GAPDHP68 RP11-941H19.1
MIGA1 RPL36AP15 CTD-2545M3.6 RP11-217O12.1 DHDDS RP11-457M11.6 TCERG1L PRELID3BP8 PRELID3A EIF4ENIF1 MT1B RP11-302B13.1 SNX29P1 VN1R2 DUOX1 RASGRP1 RPL3P4 AC090154.1 ASAP2 RP11-844P9.2 HIF1AN SNTA1 GANC SLTM FAM106A
HSP90AA5P AC069542.1 NOL10 R3HDM4 RP11-382D8.5 CTB-159G17.3 GOLPH3 WNT9B KLK2 AC009060.1 RPLP2 RPL23P10 CCNE1 PINX1 PRSS40A AC138645.1 RPL21P122 INTS12 AC009302.2 BABAM1 RP11-1264N5.1 CYP2B6 UNC119 ZNF90P1 G6PC1
